Organism: Homo sapiens
Source: miEAA, miRPathDB GO Biological process mature

microRNAs (13):
- hsa-miR-125b-5p
- hsa-miR-145-5p
- hsa-miR-422a
- hsa-miR-376c-3p
- hsa-miR-9-5p
- hsa-miR-518b
- hsa-miR-34a-3p
- hsa-miR-301b-3p
- hsa-miR-199a-5p
- hsa-miR-153-3p
- hsa-miR-140-5p
- hsa-miR-574-3p
- hsa-miR-130a-3p

microRNA set: hair cycle process
